microRNA set: PRMT6
Species: Homo sapiens
Database: miEAA, miRTarBase mature

microRNAs (6):
hsa-miR-3919, hsa-miR-4330, hsa-miR-6505-3p, hsa-miR-4756-3p, hsa-miR-617, hsa-miR-6895-5p
